Organism: Mus musculus
Source: Alliance of Genome Resources disease annotations
Evidence codes: IEA electronic annotation

Associated genes (1):
- Alx4 (aristaless-like homeobox 4): implicated via orthology, IEA based on ALX4 (Hsa)

Disease: frontonasal dysplasia 2
A frontonasal dysplasia that has material basis in homozygous mutation in the ALX4 gene on chromosome 11p11.
Identifier: DOID:0081046
Synonyms: FND2; FRONTONASAL DYSPLASIA WITH ALOPECIA AND GENITAL ANOMALY
Parent terms: is a autosomal recessive disease; is a frontonasal dysplasia; is a cryptorchidism; is a craniosynostosis; is a Hypertelorism; is a alopecia
